Adipose-L2-hMac2
Homo sapiens, Enrichr library Azimuth 2023

Set type: marker genes of a cell type
Resource: https://azimuth.hubmapconsortium.org/

Genes (9):
- ALCAM (activated leukocyte cell adhesion molecule)
- CTSB (cathepsin B)
- CTSD (cathepsin D)
- FABP4 (fatty acid binding protein 4)
- FTL (ferritin light chain)
- LYZ (lysozyme)
- MMP9 (matrix metallopeptidase 9)
- MSR1 (macrophage scavenger receptor 1)
- TPRG1 (tumor protein p63 regulated 1)
